Transcription factor: HOXB1 (homeobox B1)
Species: Homo sapiens
Database: ChEA3, Enrichr query co-occurrence library
Content: the 300 genes that most often appear with the factor in gene lists submitted for enrichment analysis

Co-occurring genes (296):
HOXB2, HOXA1, HOXB3, HOXB6, HOXB8, HOXB5, TINAGL1, NR2F2, HOXB7, HOXA2, BHLHE40, HOXB4, GBX2, HOXA5, CDX2, HOXA3, HAND1, TBX3, FOXC1, GATD3, HOXB9, HOXC6, HOXC4, MECOM, IRX3,
ZBTB16, FOXC2, MSX1, BMP4, SOX2, MEIS1, HOXC10, PITX2, GATA3, ETS1, TWIST1, FOXA2, MAFB, MSX2, FGFR2, FOXB1, PAX6, HOXC8, EGR2, NR2F1, WNT5A, GATA6, NCOA3, TBX2, PXDN,
OLIG3, GATA4, EGR1, PITX1, FLI1, ZIC1, SOX9, ALX4, SOX11, PRDM1, NR5A1, HHAT, FOXA1, CCN1, KLF4, NFIA, C1QTNF1, LMX1B, MEIS2, PDGFRA, OTX2, OSER1, DLK1, HOXC9, EFNA2,
EVX1, SALL1, ISL1, HAND2, ZEB2, SP8, HOXA7, GLI3, SOX4, LHX1, TCF7L2, PAX3, ZFHX3, LGALS12, HMGA2, WNT3, MAF, IGDCC3, COL2A1, CYP26A1, NFATC1, SALL4, SLC6A2, PTP4A3, GLI2,
DUSP6, SKAP1, MRTFA, FZD9, IRX5, ETV4, HOXC5, LRIG1, SALL3, POU3F2, MYC, TFAP2A, CACNA1A, PRTG, DACH1, PKNOX2, RORA, EOMES, EBF1, CDX1, FOXF1, DLEC1, AURKB, SMAD7, SP5,
PCDH1, NELL2, CDH11, EBF2, WT1, JUN, HOXA4, EBF3, BCL11A, PCDH8, GRHL2, PAX2, PKN1, GSC, SMIM29, KIF26B, SMAD3, GAD1, HOXD1, SNAI1, PAX5, PAX9, MYCN, CELSR1, LEF1,
NAV2, CADM1, ONECUT1, TBX4, TBX1, HOXD10, PKDCC, TFAP2B, GADD45B, DLX2, ID3, PLPPR3, FZD2, LPAR1, NTN1, KRT19, EDN1, CHD7, FOXP1, CXCR4, NR5A2, FZD10, CADPS2, ZIC4, ZIC3,
ZFP36L1, FOS, RBFOX1, DKK1, FZD7, BMP7, INSM1, CXCL12, GREB1, HOXA9, SOX1, FGFR1, HAS2, LOXL2, GATA2, MYB, ONECUT2, GDF15, HOOK1, MELTF, LIN28A, RHOB, FST, EGR3, DLL1,
POU3F1, TGFBI, GPC6, HOOK2, PXMP2, HOXD8, HOXD9, IGFBP3, FOXD1, HOXD3, GATA5, CRABP2, RFX4, PHLDA1, RARB, CDH2, RUNX1T1, ZIC2, RUNX1, HOXD11, HNF1B, CYP1B1, CDKN1A, ATF3, EN2,
NEFL, NOTCH1, PHOX2B, RREB1, PIK3R1, KDR, SFRP2, TENM4, BCL11B, EPHA2, LRP2, MOCOS, CRABP1, ALDH1A2, HIVEP2, DLX3, DSP, NEUROG1, NPPC, NR4A2, THBS1, COL5A1, KLF2, CXCL10, DPYSL2,
NR6A1, CASZ1, CNTFR, COL1A1, EPAS1, APLNR, PBX1, TGFB2, EN1, TSPAN18, RGMA, COL18A1, RARG, CD44, DDR2, TBX20, ASCL1, MRC2, SOX21, ITM2C, GRHL3, SKAP2, TNS3, ID2, PRRX1,
BACH2, MN1, CHST11, NTRK2, KRT8, TBXT, SOX3, ALX1, HIC1, TNFRSF19, POU5F1, TFAP2C, LEFTY2, PROX1, HOXD4, FOSL2, CCND2, ESR1, HOXB13, LAMA1, DUSP5
